Gene set: Cartilage-Hair Hypoplasia
Species: Homo sapiens
Database: Harmonizome dataset DisGeNET Gene-Disease Associations
Description: OMIM mapping confirmed by DO. [SN]. (Human Disease Ontology, DOID_14773)
Link: https://www.disgenet.org/browser/0/1/0/C0220748
Set type: disease
Association: gene-disease associations curated from genetic association studies
Measurement: genetic association by data aggregation from genome-wide association and other genetic association studies

Genes (47):
- ABCC1 (ATP binding cassette subfamily C member 1 (ABCC1 blood group))
- AMH (anti-Mullerian hormone)
- ANOS1 (anosmin 1)
- CAT (catalase)
- CGA (glycoprotein hormones, alpha polypeptide)
- CGB3 (chorionic gonadotropin subunit beta 3)
- CGB5 (chorionic gonadotropin subunit beta 5)
- CGB8 (chorionic gonadotropin subunit beta 8)
- CHD7 (chromodomain helicase DNA binding protein 7)
- CORO1A (coronin 1A)
- CXCL10 (C-X-C motif chemokine ligand 10)
- CYP3A4 (cytochrome P450 family 3 subfamily A member 4)
- DUSP6 (dual specificity phosphatase 6)
- EBP (EBP cholestenol delta-isomerase)
- FGF17 (fibroblast growth factor 17)
- FGF21 (fibroblast growth factor 21)
- FGF8 (fibroblast growth factor 8)
- FGFR1 (fibroblast growth factor receptor 1)
- FLRT3 (fibronectin leucine rich transmembrane protein 3)
- FN1 (fibronectin 1)
- GH1 (growth hormone 1)
- GNRH1 (gonadotropin releasing hormone 1)
- GNRHR (gonadotropin releasing hormone receptor)
- HS6ST1 (heparan sulfate 6-O-sulfotransferase 1)
- IGSF10 (immunoglobulin superfamily member 10)
- IL11 (interleukin 11)
- IL17RD (interleukin 17 receptor D)
- KLB (klotho beta)
- LHCGR (luteinizing hormone/choriogonadotropin receptor)
- MARCKSL1 (MARCKS like 1)
- NME1 (NME/NM23 nucleoside diphosphate kinase 1)
- NR3C2 (nuclear receptor subfamily 3 group C member 2)
- NTN1 (netrin 1)
- POP1 (POP1 ribonuclease P/MRP subunit)
- POP5 (POP5 ribonuclease P/MRP subunit)
- POP7 (POP7 ribonuclease P/MRP subunit)
- PROK2 (prokineticin 2)
- RPP25 (ribonuclease P/MRP subunit p25)
- RSAD2 (radical S-adenosyl methionine domain containing 2)
- SMAD2 (SMAD family member 2)
- SOX4 (SRY-box transcription factor 4)
- SPRY2 (sprouty RTK signaling antagonist 2)
- SPRY4 (sprouty RTK signaling antagonist 4)
- TAC3 (tachykinin precursor 3)
- TACR3 (tachykinin receptor 3)
- WDR11 (WD repeat domain 11)
- WLS (Wnt ligand secretion mediator)
